Gene list: post-anaphase microtubule array
Species: Homo sapiens
Database: Enrichr library Jensen COMPARTMENTS
Set type: proteins located in a subcellular compartment
Resource: http://compartments.jensenlab.org/

Genes (72):
TRIM17, EMD, CPQ, VILL, ING1, CPB1, RNF112, HSD17B6, GGCT, TPX2, ATP2C1, SLC22A4, FOXK1, STX1A, SLC36A2, PPARD, ESPL1, SERPINF2, TTR, PSMD4, OPRM1, TCEA1, ITM2B, PGC, UGP2,
ATP7B, CP, LBR, HPX, EGFLAM, AGA, TPP1, CCT3, ACACA, LAP3, TF, IREB2, TRIM28, CYP2S1, ERICD, PAGE2, CACNA1D, PTGDR, STX2, UHMK1, RING1, SLC36A3, PCCA, ELAVL1, CD82,
SAA1, IGFBP7, TSHZ1, SERPINB2, PANX3, S100A10, ST8SIA2, SHF, AEN, PCDH8, SERPINE1, MAMLD1, FANCA, SFTPB, CPS1, KIF4A, ERLEC1, IL6R, PPIA, PAAF1, SUMF2, GRHPR
